# abnormal mitral valve cusp morphology

Organism: Mus musculus
Source: Mouse Genome Informatics, Mammalian Phenotype annotations of single-gene genotypes

any structural anomaly of the two fibrous components and associated flaps of the mitral valve

Genes whose perturbation gives this phenotype (7):
- Nf1 (neurofibromin 1): Nf1<tm1Fcr>/Nf1<tm1Fcr> PMID:7926784
- Adam17 (a disintegrin and metallopeptidase domain 17): Adam17<tm1.1Srj>/Adam17<tm1.1Srj> PMID:20603312
- Dchs1 (dachsous cadherin related 1): Dchs1<tm1.2Irv>/Dchs1<+> PMID:26258302
- Fbn1 (fibrillin 1): Fbn1<tm1Hcd>/Fbn1<tm1Hcd> PMID:15546004; Fbn1<tm1Hcd>/Fbn1<+> PMID:15546004
- Tns1 (tensin 1): Tns1<tm1Efu>/Tns1<tm1Efu> PMID:26301497
- B9d2 (B9 protein domain 2): B9d2<tm1a(EUCOMM)Wtsi>/B9d2<tm1a(EUCOMM)Wtsi>
- Nfatc1 (nuclear factor of activated T cells, cytoplasmic, calcineurin dependent 1): Nfatc1<tm1Mak>/Nfatc1<tm1Mak> PMID:9515963

Further genes annotated to more specific terms (8):
Hey2 Ntf3 Cybb Efna1 Cxcr4 Foxm1 Dock1 Efnb2

Identifier: MP:0010614
Synonyms: abnormal bicuspid valve cusp morphology; abnormal bicuspid valve leaflet morphology; abnormal left atriovntricular valve cusp morphology; abnormal left atriovntricular valve leaflet morphology; abnormal left AV valve cusp morphology; abnormal left AV valve leaflet morphology
Parent terms: is a abnormal mitral valve morphology
Child terms with annotated genes: thick mitral valve cusps (9)
